Disease: root caries
Species: Xenopus laevis
Database: Alliance of Genome Resources disease annotations
Description: Dental caries involving the tooth root, cementum, or cervical area of the tooth.
Identifier: DOID:14089
Synonyms: cementum caries; Cervical Caries; Cervical Cary; dental caries of root surface
Parent terms: is a dental caries
Evidence codes: IEA electronic annotation

Associated genes (2):
- alb.S (albumin S homeolog): marker via orthology, IEA based on ALB (Hsa)
- alb.L (albumin L homeolog): marker via orthology, IEA based on ALB (Hsa)
